pancreatic adenocarcinoma
Homo sapiens, Alliance of Genome Resources disease annotations

A pancreatic carcinoma that derives from epithelial cells of glandular origin.

Identifier: DOID:4074
Synonyms: adenocarcinoma of the pancreas; pancreas adenocarcinoma
Parent terms: is a adenocarcinoma; is a pancreatic carcinoma
Child terms with annotated genes: pancreatic ductal adenocarcinoma (42); pancreatic acinar cell adenocarcinoma (2)
Evidence codes: IAGP association of genotype and phenotype; IDA direct assay; IEP expression pattern; IMP mutant phenotype

Associated genes (24):
- JAK1 (Janus kinase 1): implicated, IDA PMID:29328487
- RALB (RAS like proto-oncogene B): implicated, IMP PMID:17174914
- AKT3 (AKT serine/threonine kinase 3): marker, IEP PMID:27919956
- RALBP1 (ralA binding protein 1): implicated, IMP PMID:22509328
- MAPK8 (mitogen-activated protein kinase 8): marker, IEP PMID:24395444
- ADGRB1 (adhesion G protein-coupled receptor B1): marker, IEP PMID:11875720
- GSTT1 (glutathione S-transferase theta 1): implicated, IAGP PMID:11854392
- CDKN2A (cyclin dependent kinase inhibitor 2A): implicated, IAGP PMID:16397522
- VEGFC (vascular endothelial growth factor C): marker, IEP PMID:22082308
- CCND1 (cyclin D1): marker, IEP PMID:25053516
- MAPK9 (mitogen-activated protein kinase 9): implicated, IDA PMID:22517435
- CDK4 (cyclin dependent kinase 4): implicated, IDA PMID:22509328
- RAC1 (Rac family small GTPase 1): implicated, IMP PMID:21037555
- HRG (histidine rich glycoprotein): marker, IEP PMID:21713765
- MAP2K1 (mitogen-activated protein kinase kinase 1): implicated, IMP PMID:28849200 | marker, IEP PMID:19513748
- PLAT (plasminogen activator, tissue type): marker, IEP PMID:16733850
- CXCR4 (C-X-C motif chemokine receptor 4): implicated, IDA PMID:21448932
- RAF1 (Raf-1 proto-oncogene, serine/threonine kinase): implicated, IMP PMID:15014358
- NFKB1 (nuclear factor kappa B subunit 1): marker, IEP PMID:27919956
- MAPK1 (mitogen-activated protein kinase 1): marker, IEP PMID:27919956
- E2F1 (E2F transcription factor 1): implicated, IDA PMID:28797284
- MAPK10 (mitogen-activated protein kinase 10): implicated, IAGP
- SMAD7 (SMAD family member 7): implicated, IMP PMID:10498890
- CDK6 (cyclin dependent kinase 6): implicated, IDA PMID:25050737

Further genes annotated to more specific terms (40):
- VEGFD (vascular endothelial growth factor D)
- EIF5A (eukaryotic translation initiation factor 5A)
- CCNE2 (cyclin E2)
- PTPRM (protein tyrosine phosphatase receptor type M)
- EIF5A2 (eukaryotic translation initiation factor 5A2)
- RALA (RAS like proto-oncogene A)
- S100A8 (S100 calcium binding protein A8)
- PLD1 (phospholipase D1)
- SMAD4 (SMAD family member 4)
- VNN1 (vanin 1)
- TP63 (tumor protein p63)
- TGFB1 (transforming growth factor beta 1)
- BRAF (B-Raf proto-oncogene, serine/threonine kinase)
- TP73 (tumor protein p73)
- AGR2 (anterior gradient 2, protein disulphide isomerase family member)
- CD59 (CD59 molecule (CD59 blood group))
- TP53 (tumor protein p53)
- GLIPR2 (GLI pathogenesis related 2)
- MIR494 (microRNA 494)
- GOT1 (glutamic-oxaloacetic transaminase 1)
- AKR7A2 (aldo-keto reductase family 7 member A2)
- PTPRB (protein tyrosine phosphatase receptor type B)
- FUBP1 (far upstream element binding protein 1)
- FOXM1 (forkhead box M1)
- HRAS (HRas proto-oncogene, GTPase)
- CALR (calreticulin)
- SMAD2 (SMAD family member 2)
- CFHR3 (complement factor H related 3)
- PIK3CG (phosphatidylinositol-4,5-bisphosphate 3-kinase catalytic subunit gamma)
- KRAS (KRas proto-oncogene, GTPase)
- SRC (SRC proto-oncogene, non-receptor tyrosine kinase)
- TGFB2 (transforming growth factor beta 2)
- EIF5AL1 (eukaryotic translation initiation factor 5A like 1)
- CCNE1 (cyclin E1)
- TGFB3 (transforming growth factor beta 3)
- HSPA8 (heat shock protein family A (Hsp70) member 8)
- TGFBR1 (transforming growth factor beta receptor 1)
- NRAS (NRAS proto-oncogene, GTPase)
- MIR155 (microRNA 155)
- PIK3R2 (phosphoinositide-3-kinase regulatory subunit 2)
